# telomeric loop formation (GO:0031627)

Organism: Mus musculus
Source: miEAA, GO Annotations indirect mature

microRNAs (15):
mmu-miR-466l-5p mmu-miR-3059-5p mmu-miR-881-3p mmu-miR-466d-5p mmu-miR-692 mmu-miR-3073a-5p mmu-miR-466k mmu-miR-679-5p mmu-miR-466i-5p mmu-miR-686 mmu-miR-470-5p mmu-miR-1933-5p mmu-miR-7b-5p mmu-miR-499-5p mmu-miR-3961
